# PMC6754917-4202563.f1.docx-1-FOXA2 FOXA2

Organism: Homo sapiens
Source: Enrichr library Rummagene transcription factors
Set type: gene sets mined from supplementary tables of open-access papers
Resource: https://rummagene.com/

Genes (67):
- C5AR2 (complement C5a receptor 2)
- CSH1 (chorionic somatomammotropin hormone 1)
- CSH2 (chorionic somatomammotropin hormone 2)
- CSHL1 (chorionic somatomammotropin hormone like 1)
- FOXC2 (forkhead box C2)
- FOXO1 (forkhead box O1)
- FST (follistatin)
- FTO (FTO alpha-ketoglutarate dependent dioxygenase)
- FXN (frataxin)
- G6PC1 (glucose-6-phosphatase catalytic subunit 1)
- G6PC2 (glucose-6-phosphatase catalytic subunit 2)
- G6PD (glucose-6-phosphate dehydrogenase)
- GAD2 (glutamate decarboxylase 2)
- GAL3ST1 (galactose-3-O-sulfotransferase 1)
- GANAB (glucosidase II alpha subunit)
- GANC (glucosidase alpha, neutral C)
- GC (GC vitamin D binding protein)
- GCG (glucagon)
- GCGR (glucagon receptor)
- GCK (glucokinase)
- GCKR (glucokinase regulator)
- GCLC (glutamate-cysteine ligase catalytic subunit)
- GFPT1 (glutamine--fructose-6-phosphate transaminase 1)
- GH1 (growth hormone 1)
- GH2 (growth hormone 2)
- GHRL (ghrelin and obestatin prepropeptide)
- GHSR (growth hormone secretagogue receptor)
- GIP (gastric inhibitory polypeptide)
- GIPR (gastric inhibitory polypeptide receptor)
- GJD2 (gap junction protein delta 2)
- GLP1R (glucagon like peptide 1 receptor)
- GNA12 (G protein subunit alpha 12)
- GNB3 (G protein subunit beta 3)
- GNPDA2 (glucosamine-6-phosphate deaminase 2)
- GORASP1 (golgi reassembly stacking protein 1)
- GPBAR1 (G protein-coupled bile acid receptor 1)
- GPD2 (glycerol-3-phosphate dehydrogenase 2)
- GPR119 (G protein-coupled receptor 119)
- GPR39 (G protein-coupled receptor 39)
- GPT (glutamic--pyruvic transaminase)
- GPX1 (glutathione peroxidase 1)
- GRN (granulin precursor)
- GSK3B (glycogen synthase kinase 3 beta)
- GSTM1 (glutathione S-transferase mu 1)
- GSTM5 (glutathione S-transferase mu 5)
- GSTT1 (glutathione S-transferase theta 1)
- GYS1 (glycogen synthase 1)
- H6PD (hexose-6-phosphate dehydrogenase/glucose 1-dehydrogenase)
- HADH (hydroxyacyl-CoA dehydrogenase)
- HBA1 (hemoglobin subunit alpha 1)
- HBA2 (hemoglobin subunit alpha 2)
- HBB (hemoglobin subunit beta)
- HBD (hemoglobin subunit delta)
- HCAR2 (hydroxycarboxylic acid receptor 2)
- HCAR3 (hydroxycarboxylic acid receptor 3)
- HCRT (hypocretin neuropeptide precursor)
- HCRTR1 (hypocretin receptor 1)
- HDAC1 (histone deacetylase 1)
- HFE (homeostatic iron regulator)
- HHEX (hematopoietically expressed homeobox)
- HIF1A (hypoxia inducible factor 1 subunit alpha)
- HIRA (histone cell cycle regulator)
- HK1 (hexokinase 1)
- HK2 (hexokinase 2)
- HK3 (hexokinase 3)
- HKDC1 (hexokinase domain containing 1)
- HLA-DOA (major histocompatibility complex, class II, DO alpha)

Study: PMC6754917
